Organism: Homo sapiens
Source: miEAA, NPInter precursor

microRNAs (4):
- hsa-mir-107
- hsa-mir-148a
- hsa-mir-148b
- hsa-mir-6838

microRNA set: PTPRM
